GO term: nonhomologous end joining complex
Species: Sus scrofa
Database: Gene Ontology annotations
Description: A protein complex that plays a role in DNA double-strand break repair via nonhomologous end joining. Such complexes typically contain a specialized DNA ligase (e.g. Lig4 in eukaryotes) and one or more proteins that bind to DNA ends.
Identifier: GO:0070419
Synonyms: NHEJ complex; non-homologous end joining complex
Parent terms: is a intracellular protein-containing complex; is a DNA repair complex
Child terms with annotated genes: DNA-dependent protein kinase-DNA ligase 4 complex (5); DNA ligase IV complex (2)
Aspect: cellular component
Evidence codes: IBA biological aspect of ancestor; IEA electronic annotation

Genes annotated directly (2):
- DCLRE1C (DNA cross-link repair 1C): part of, IBA; IEA
- PAXX (PAXX non-homologous end joining factor): part of, IBA; IEA

Genes annotated directly: part of, IEA (5):
XRCC6, XRCC5, LIG4, PRKDC, NHEJ1
